# acireductone dioxygenase [iron(II)-requiring] activity

Organism: Candidozyma auris
Source: Gene Ontology annotations
Aspect: molecular function
Evidence codes: IEA electronic annotation

Catalysis of the reaction: 1,2-dihydroxy-5-(methylthio)pent-1-en-3-one + O2 = 4-methylthio-2-oxobutanoate + formate + H+.

Genes annotated directly (2):
- B9J08_005302: enables, IEA
- CJI97_005386: enables, IEA

Identifier: GO:0010309
Synonyms: 1,2-dihydroxy-3-keto-5-methylthiopentene dioxygenase activity; acireductone dioxygenase (Fe2+-requiring) activity
Parent terms: is a oxidoreductase activity, acting on single donors with incorporation of molecular oxygen, incorporation of two atoms of oxygen
